positive regulation of cell motility (GO:2000147)
Homo sapiens, miEAA, GO Annotations indirect mature

microRNAs (229):
hsa-miR-372-3p, hsa-miR-6735-5p, hsa-miR-302d-3p, hsa-miR-26b-5p, hsa-miR-6780b-5p, hsa-miR-3680-3p, hsa-miR-3679-5p, hsa-miR-612, hsa-miR-3170, hsa-miR-6785-3p, hsa-miR-33b-5p, hsa-miR-660-3p, hsa-miR-22-3p, hsa-miR-548ba, hsa-miR-29b-3p, hsa-miR-513b-3p, hsa-miR-520a-3p, hsa-miR-6130, hsa-miR-6770-5p, hsa-miR-300, hsa-miR-6743-3p, hsa-miR-580-3p, hsa-miR-3941, hsa-miR-7-2-3p, hsa-miR-6795-5p,
hsa-miR-137-3p, hsa-let-7a-5p, hsa-miR-877-3p, hsa-miR-2115-3p, hsa-miR-126-3p, hsa-miR-570-5p, hsa-miR-15a-3p, hsa-miR-4313, hsa-miR-5003-3p, hsa-miR-6793-3p, hsa-miR-193b-5p, hsa-miR-548c-3p, hsa-miR-2861, hsa-miR-4672, hsa-miR-6783-5p, hsa-miR-7843-5p, hsa-miR-6127, hsa-miR-203a-3p, hsa-miR-302c-3p, hsa-miR-548ag, hsa-miR-3678-3p, hsa-miR-34a-5p, hsa-miR-520b-3p, hsa-miR-8485, hsa-miR-150-5p,
hsa-miR-1-3p, hsa-miR-4510, hsa-miR-210-3p, hsa-miR-557, hsa-miR-6885-5p, hsa-miR-7-1-3p, hsa-miR-302b-3p, hsa-miR-744-5p, hsa-miR-372-5p, hsa-miR-1913, hsa-miR-16-1-3p, hsa-miR-519b-3p, hsa-miR-98-3p, hsa-miR-32-5p, hsa-let-7b-5p, hsa-miR-186-5p, hsa-miR-3605-5p, hsa-miR-4749-3p, hsa-miR-6805-5p, hsa-miR-324-3p, hsa-miR-4257, hsa-miR-1294, hsa-miR-4469, hsa-miR-17-5p, hsa-miR-6836-5p,
hsa-miR-4438, hsa-miR-6791-3p, hsa-miR-33a-5p, hsa-miR-4747-5p, hsa-miR-197-3p, hsa-miR-2392, hsa-miR-186-3p, hsa-miR-92b-3p, hsa-miR-20b-5p, hsa-miR-543, hsa-miR-9-5p, hsa-miR-520g-3p, hsa-miR-4316, hsa-miR-4779, hsa-miR-766-5p, hsa-miR-6873-5p, hsa-miR-6880-3p, hsa-miR-1250-3p, hsa-miR-4643, hsa-miR-877-5p, hsa-miR-93-5p, hsa-miR-4661-3p, hsa-miR-151b, hsa-miR-30a-3p, hsa-miR-328-5p,
hsa-miR-6849-3p, hsa-miR-106a-5p, hsa-miR-4533, hsa-miR-6501-3p, hsa-miR-5193, hsa-miR-206, hsa-miR-381-3p, hsa-miR-520e-3p, hsa-miR-16-5p, hsa-miR-4271, hsa-miR-7853-5p, hsa-miR-6853-3p, hsa-miR-1321, hsa-miR-20a-5p, hsa-miR-7109-5p, hsa-miR-6129, hsa-miR-181a-5p, hsa-miR-3928-5p, hsa-miR-6792-3p, hsa-miR-7977, hsa-miR-151a-5p, hsa-miR-122-5p, hsa-miR-3665, hsa-miR-6891-5p, hsa-miR-4632-5p,
hsa-miR-199a-5p, hsa-miR-519d-3p, hsa-miR-1296-5p, hsa-miR-329-3p, hsa-miR-548ai, hsa-miR-3919, hsa-miR-129-5p, hsa-miR-214-3p, hsa-miR-6879-5p, hsa-miR-342-3p, hsa-miR-4753-5p, hsa-miR-486-3p, hsa-miR-2467-3p, hsa-miR-106b-5p, hsa-miR-184, hsa-miR-3678-5p, hsa-miR-6796-3p, hsa-miR-21-5p, hsa-miR-124-3p, hsa-miR-7845-5p, hsa-miR-520d-3p, hsa-miR-6887-3p, hsa-miR-4487, hsa-miR-149-5p, hsa-miR-4691-5p,
hsa-miR-519a-3p, hsa-miR-4756-5p, hsa-miR-6803-3p, hsa-miR-153-5p, hsa-miR-1193, hsa-miR-579-3p, hsa-miR-6133, hsa-miR-136-3p, hsa-miR-29c-3p, hsa-miR-1229-3p, hsa-miR-6778-3p, hsa-miR-362-3p, hsa-miR-3065-5p, hsa-miR-302a-3p, hsa-miR-92a-3p, hsa-miR-520h, hsa-miR-6081, hsa-miR-507, hsa-miR-302e, hsa-miR-6855-5p, hsa-miR-423-3p, hsa-miR-664b-3p, hsa-miR-5589-5p, hsa-miR-4307, hsa-miR-520c-3p,
hsa-miR-4789-3p, hsa-miR-30d-3p, hsa-miR-92a-2-5p, hsa-miR-497-5p, hsa-miR-361-5p, hsa-miR-155-5p, hsa-miR-335-5p, hsa-miR-216b-3p, hsa-miR-4517, hsa-let-7g-5p, hsa-miR-450b-5p, hsa-miR-3942-3p, hsa-miR-539-5p, hsa-miR-6768-3p, hsa-miR-3173-3p, hsa-miR-4731-5p, hsa-miR-4436b-3p, hsa-miR-7155-5p, hsa-miR-5003-5p, hsa-miR-29a-3p, hsa-miR-6806-3p, hsa-miR-30e-3p, hsa-miR-5696, hsa-miR-519c-3p, hsa-miR-512-3p,
hsa-miR-6760-3p, hsa-miR-105-5p, hsa-miR-6769a-3p, hsa-miR-6829-3p, hsa-miR-6887-5p, hsa-miR-526b-3p, hsa-miR-625-5p, hsa-miR-92b-5p, hsa-miR-151a-3p, hsa-miR-361-3p, hsa-miR-466, hsa-miR-5196-5p, hsa-miR-148b-3p, hsa-miR-708-5p, hsa-miR-765, hsa-miR-4739, hsa-miR-373-3p, hsa-miR-6749-3p, hsa-miR-6132, hsa-miR-143-3p, hsa-miR-148a-5p, hsa-miR-4725-3p, hsa-miR-1185-5p, hsa-miR-33b-3p, hsa-miR-603,
hsa-miR-7151-3p, hsa-miR-7106-5p, hsa-miR-6847-5p, hsa-miR-4428
